GO term: negative regulation of retinoic acid biosynthetic process
Species: Gallus gallus
Database: Gene Ontology annotations
Description: Any process that stops, prevents or reduces the frequency, rate or extent of retinoic acid biosynthetic process.
Identifier: GO:1900053
Synonyms: down regulation of retinoic acid anabolic process; down-regulation of retinoic acid anabolic process; downregulation of retinoic acid anabolic process; inhibition of retinoic acid anabolic process; negative regulation of retinoic acid anabolic process
Parent terms: is a negative regulation of hormone metabolic process; is a negative regulation of isoprenoid metabolic process; is a negative regulation of vitamin metabolic process; is a negative regulation of lipid biosynthetic process; is a regulation of retinoic acid biosynthetic process
Regulates: negatively regulates retinoic acid biosynthetic process
Aspect: biological process
Evidence codes: IEA electronic annotation

Genes annotated directly (1):
- PRMT3 (protein arginine methyltransferase 3): involved in, IEA
